PCNA-Dependent Long Patch Base Excision Repair
Homo sapiens, miEAA, miRPathDB Reactome mature

microRNAs (5):
- hsa-miR-193b-3p
- hsa-miR-2909
- hsa-miR-331-5p
- hsa-miR-4678
- hsa-miR-544b
